# bone

Organism: Homo sapiens
Source: miEAA, TissueAtlas mature

microRNAs (999):
hsa-let-7a-3p, hsa-let-7a-5p, hsa-let-7b-3p, hsa-let-7b-5p, hsa-let-7c-5p, hsa-let-7d-3p, hsa-let-7d-5p, hsa-let-7e-3p, hsa-let-7e-5p, hsa-let-7f-1-3p, hsa-let-7f-2-3p, hsa-let-7f-5p, hsa-let-7g-5p, hsa-let-7i-3p, hsa-let-7i-5p, hsa-miR-1-3p, hsa-miR-100-5p, hsa-miR-101-3p, hsa-miR-103a-3p, hsa-miR-106b-5p, hsa-miR-107, hsa-miR-10a-5p, hsa-miR-10b-3p, hsa-miR-10b-5p, hsa-miR-1178-3p,
hsa-miR-1179, hsa-miR-1180-3p, hsa-miR-1181, hsa-miR-1182, hsa-miR-1183, hsa-miR-1185-1-3p, hsa-miR-1185-2-3p, hsa-miR-1185-5p, hsa-miR-1202, hsa-miR-1204, hsa-miR-1207-3p, hsa-miR-1207-5p, hsa-miR-1208, hsa-miR-122-5p, hsa-miR-1224-3p, hsa-miR-1224-5p, hsa-miR-1225-5p, hsa-miR-1226-5p, hsa-miR-1227-3p, hsa-miR-1227-5p, hsa-miR-1228-3p, hsa-miR-1228-5p, hsa-miR-1229-3p, hsa-miR-1229-5p, hsa-miR-122b-3p,
hsa-miR-1233-5p, hsa-miR-1234-3p, hsa-miR-1236-3p, hsa-miR-1236-5p, hsa-miR-1237-3p, hsa-miR-1237-5p, hsa-miR-1238-3p, hsa-miR-1238-5p, hsa-miR-1244, hsa-miR-1246, hsa-miR-1247-3p, hsa-miR-1249-3p, hsa-miR-1250-5p, hsa-miR-1255b-2-3p, hsa-miR-1258, hsa-miR-125a-3p, hsa-miR-125a-5p, hsa-miR-125b-1-3p, hsa-miR-125b-2-3p, hsa-miR-125b-5p, hsa-miR-126-3p, hsa-miR-126-5p, hsa-miR-1260a, hsa-miR-1260b, hsa-miR-1261,
hsa-miR-1264, hsa-miR-1267, hsa-miR-1268a, hsa-miR-1268b, hsa-miR-127-3p, hsa-miR-1273c, hsa-miR-1275, hsa-miR-1276, hsa-miR-1279, hsa-miR-128-3p, hsa-miR-1281, hsa-miR-1282, hsa-miR-1284, hsa-miR-1285-3p, hsa-miR-1285-5p, hsa-miR-1287-5p, hsa-miR-1288-3p, hsa-miR-129-1-3p, hsa-miR-129-2-3p, hsa-miR-129-5p, hsa-miR-1290, hsa-miR-1291, hsa-miR-1294, hsa-miR-1295b-3p, hsa-miR-1296-5p,
hsa-miR-1299, hsa-miR-1303, hsa-miR-1304-3p, hsa-miR-1305, hsa-miR-1306-3p, hsa-miR-1307-3p, hsa-miR-130a-3p, hsa-miR-130a-5p, hsa-miR-130b-3p, hsa-miR-130b-5p, hsa-miR-132-5p, hsa-miR-1321, hsa-miR-1323, hsa-miR-133a-3p, hsa-miR-133b, hsa-miR-134-5p, hsa-miR-135a-3p, hsa-miR-135a-5p, hsa-miR-135b-5p, hsa-miR-136-3p, hsa-miR-136-5p, hsa-miR-138-2-3p, hsa-miR-139-3p, hsa-miR-140-3p, hsa-miR-140-5p,
hsa-miR-141-3p, hsa-miR-142-3p, hsa-miR-142-5p, hsa-miR-143-3p, hsa-miR-144-3p, hsa-miR-144-5p, hsa-miR-145-3p, hsa-miR-145-5p, hsa-miR-1469, hsa-miR-146a-5p, hsa-miR-146b-5p, hsa-miR-1470, hsa-miR-1471, hsa-miR-148a-3p, hsa-miR-148b-3p, hsa-miR-148b-5p, hsa-miR-149-3p, hsa-miR-149-5p, hsa-miR-150-3p, hsa-miR-150-5p, hsa-miR-151a-3p, hsa-miR-151a-5p, hsa-miR-151b, hsa-miR-152-3p, hsa-miR-1538,
hsa-miR-1539, hsa-miR-154-3p, hsa-miR-154-5p, hsa-miR-155-5p, hsa-miR-1587, hsa-miR-15a-5p, hsa-miR-15b-3p, hsa-miR-15b-5p, hsa-miR-16-2-3p, hsa-miR-16-5p, hsa-miR-17-3p, hsa-miR-17-5p, hsa-miR-181a-3p, hsa-miR-181a-5p, hsa-miR-181b-5p, hsa-miR-181c-3p, hsa-miR-181c-5p, hsa-miR-181d-5p, hsa-miR-1825, hsa-miR-183-5p, hsa-miR-184, hsa-miR-185-3p, hsa-miR-185-5p, hsa-miR-186-3p, hsa-miR-186-5p,
hsa-miR-187-5p, hsa-miR-188-5p, hsa-miR-18b-3p, hsa-miR-1909-5p, hsa-miR-190a-5p, hsa-miR-191-3p, hsa-miR-1910-5p, hsa-miR-1914-3p, hsa-miR-1915-3p, hsa-miR-1915-5p, hsa-miR-192-5p, hsa-miR-193a-3p, hsa-miR-193a-5p, hsa-miR-193b-3p, hsa-miR-193b-5p, hsa-miR-194-3p, hsa-miR-195-3p, hsa-miR-195-5p, hsa-miR-196a-5p, hsa-miR-196b-5p, hsa-miR-197-3p, hsa-miR-197-5p, hsa-miR-1972, hsa-miR-1973, hsa-miR-1976,
hsa-miR-198, hsa-miR-199a-3p, hsa-miR-199a-5p, hsa-miR-199b-5p, hsa-miR-19a-3p, hsa-miR-19b-3p, hsa-miR-200a-5p, hsa-miR-200b-3p, hsa-miR-200c-3p, hsa-miR-202-3p, hsa-miR-202-5p, hsa-miR-203b-3p, hsa-miR-204-5p, hsa-miR-205-3p, hsa-miR-2053, hsa-miR-206, hsa-miR-20a-3p, hsa-miR-20a-5p, hsa-miR-20b-5p, hsa-miR-21-3p, hsa-miR-21-5p, hsa-miR-210-3p, hsa-miR-211-3p, hsa-miR-211-5p, hsa-miR-2116-3p,
hsa-miR-212-3p, hsa-miR-214-3p, hsa-miR-214-5p, hsa-miR-215-5p, hsa-miR-216a-3p, hsa-miR-218-5p, hsa-miR-219a-5p, hsa-miR-22-3p, hsa-miR-22-5p, hsa-miR-221-3p, hsa-miR-221-5p, hsa-miR-222-3p, hsa-miR-223-3p, hsa-miR-224-5p, hsa-miR-2276-3p, hsa-miR-2277-3p, hsa-miR-2278, hsa-miR-2392, hsa-miR-23a-3p, hsa-miR-23a-5p, hsa-miR-23b-3p, hsa-miR-23b-5p, hsa-miR-23c, hsa-miR-24-1-5p, hsa-miR-24-3p,
hsa-miR-2467-3p, hsa-miR-25-3p, hsa-miR-26a-2-3p, hsa-miR-26a-5p, hsa-miR-26b-3p, hsa-miR-26b-5p, hsa-miR-27a-3p, hsa-miR-27b-3p, hsa-miR-28-5p, hsa-miR-2861, hsa-miR-296-5p, hsa-miR-297, hsa-miR-298, hsa-miR-299-5p, hsa-miR-29a-3p, hsa-miR-29a-5p, hsa-miR-29b-1-5p, hsa-miR-29b-3p, hsa-miR-29c-3p, hsa-miR-29c-5p, hsa-miR-301a-3p, hsa-miR-302a-3p, hsa-miR-302c-3p, hsa-miR-3064-5p, hsa-miR-3074-3p,
hsa-miR-30a-3p, hsa-miR-30a-5p, hsa-miR-30b-3p, hsa-miR-30b-5p, hsa-miR-30c-1-3p, hsa-miR-30c-2-3p, hsa-miR-30c-5p, hsa-miR-30d-5p, hsa-miR-30e-3p, hsa-miR-30e-5p, hsa-miR-3121-5p, hsa-miR-3125, hsa-miR-3127-5p, hsa-miR-3129-3p, hsa-miR-3131, hsa-miR-3132, hsa-miR-3135b, hsa-miR-3137, hsa-miR-3138, hsa-miR-3141, hsa-miR-3144-3p, hsa-miR-3146, hsa-miR-3147, hsa-miR-3148, hsa-miR-3149,
hsa-miR-3150b-5p, hsa-miR-3154, hsa-miR-3155b, hsa-miR-3156-5p, hsa-miR-3158-3p, hsa-miR-3158-5p, hsa-miR-3160-5p, hsa-miR-3161, hsa-miR-3162-3p, hsa-miR-3162-5p, hsa-miR-3163, hsa-miR-3164, hsa-miR-3171, hsa-miR-3173-3p, hsa-miR-3173-5p, hsa-miR-3174, hsa-miR-3180-3p, hsa-miR-3180-5p, hsa-miR-3182, hsa-miR-3184-3p, hsa-miR-3185, hsa-miR-3186-3p, hsa-miR-3187-3p, hsa-miR-3187-5p, hsa-miR-3188,
hsa-miR-3189-3p, hsa-miR-3189-5p, hsa-miR-3190-3p, hsa-miR-3190-5p, hsa-miR-3194-5p, hsa-miR-3195, hsa-miR-3196, hsa-miR-3198, hsa-miR-32-3p, hsa-miR-3202, hsa-miR-320a-3p, hsa-miR-320b, hsa-miR-320c, hsa-miR-320d, hsa-miR-320e, hsa-miR-324-3p, hsa-miR-324-5p, hsa-miR-328-3p, hsa-miR-329-3p, hsa-miR-331-3p, hsa-miR-335-3p, hsa-miR-335-5p, hsa-miR-337-3p, hsa-miR-337-5p, hsa-miR-338-3p,
hsa-miR-338-5p, hsa-miR-33a-5p, hsa-miR-33b-3p, hsa-miR-340-3p, hsa-miR-340-5p, hsa-miR-342-3p, hsa-miR-342-5p, hsa-miR-345-3p, hsa-miR-345-5p, hsa-miR-346, hsa-miR-34a-5p, hsa-miR-34b-3p, hsa-miR-34b-5p, hsa-miR-3605-3p, hsa-miR-3605-5p, hsa-miR-3606-3p, hsa-miR-3609, hsa-miR-361-3p, hsa-miR-361-5p, hsa-miR-3610, hsa-miR-3613-5p, hsa-miR-3614-5p, hsa-miR-3616-3p, hsa-miR-3617-3p, hsa-miR-3617-5p,
hsa-miR-362-3p, hsa-miR-3620-3p, hsa-miR-3620-5p, hsa-miR-3621, hsa-miR-3622a-3p, hsa-miR-3622b-3p, hsa-miR-3622b-5p, hsa-miR-363-3p, hsa-miR-3646, hsa-miR-3648, hsa-miR-3650, hsa-miR-3651, hsa-miR-3652, hsa-miR-3654, hsa-miR-3659, hsa-miR-365a-3p, hsa-miR-365a-5p, hsa-miR-365b-5p, hsa-miR-3660, hsa-miR-3663-3p, hsa-miR-3663-5p, hsa-miR-3665, hsa-miR-3666, hsa-miR-3667-5p, hsa-miR-3675-3p,
hsa-miR-3677-3p, hsa-miR-3679-3p, hsa-miR-3679-5p, hsa-miR-3680-3p, hsa-miR-3682-3p, hsa-miR-3682-5p, hsa-miR-3689a-3p, hsa-miR-3689a-5p, hsa-miR-3689b-3p, hsa-miR-3689f, hsa-miR-369-3p, hsa-miR-369-5p, hsa-miR-3692-5p, hsa-miR-370-3p, hsa-miR-3713, hsa-miR-3714, hsa-miR-371a-3p, hsa-miR-371a-5p, hsa-miR-371b-5p, hsa-miR-373-3p, hsa-miR-373-5p, hsa-miR-374a-5p, hsa-miR-374b-3p, hsa-miR-374b-5p, hsa-miR-374c-3p,
hsa-miR-376a-2-5p, hsa-miR-376a-3p, hsa-miR-376a-5p, hsa-miR-376b-5p, hsa-miR-376c-3p, hsa-miR-376c-5p, hsa-miR-377-3p, hsa-miR-378a-3p, hsa-miR-378b, hsa-miR-378c, hsa-miR-378d, hsa-miR-378e, hsa-miR-378f, hsa-miR-378g, hsa-miR-378i, hsa-miR-378j, hsa-miR-379-5p, hsa-miR-381-3p, hsa-miR-381-5p, hsa-miR-382-5p, hsa-miR-383-5p, hsa-miR-3907, hsa-miR-3911, hsa-miR-3915, hsa-miR-3917,
hsa-miR-3920, hsa-miR-3922-3p, hsa-miR-3923, hsa-miR-3925-3p, hsa-miR-3925-5p, hsa-miR-3926, hsa-miR-3927-5p, hsa-miR-3934-3p, hsa-miR-3934-5p, hsa-miR-3935, hsa-miR-3937, hsa-miR-3938, hsa-miR-3940-3p, hsa-miR-3940-5p, hsa-miR-3945, hsa-miR-3960, hsa-miR-3976, hsa-miR-409-3p, hsa-miR-410-3p, hsa-miR-421, hsa-miR-422a, hsa-miR-423-3p, hsa-miR-423-5p, hsa-miR-424-3p, hsa-miR-424-5p,
hsa-miR-425-3p, hsa-miR-425-5p, hsa-miR-4251, hsa-miR-4253, hsa-miR-4254, hsa-miR-4256, hsa-miR-4257, hsa-miR-4259, hsa-miR-4260, hsa-miR-4261, hsa-miR-4269, hsa-miR-4270, hsa-miR-4271, hsa-miR-4274, hsa-miR-4280, hsa-miR-4281, hsa-miR-4282, hsa-miR-4284, hsa-miR-4286, hsa-miR-4290, hsa-miR-4291, hsa-miR-4294, hsa-miR-4298, hsa-miR-4299, hsa-miR-4300,
hsa-miR-4306, hsa-miR-4307, hsa-miR-4308, hsa-miR-431-3p, hsa-miR-431-5p, hsa-miR-4310, hsa-miR-4312, hsa-miR-4313, hsa-miR-4314, hsa-miR-4315, hsa-miR-4317, hsa-miR-432-5p, hsa-miR-4322, hsa-miR-4323, hsa-miR-4324, hsa-miR-4326, hsa-miR-4327, hsa-miR-4421, hsa-miR-4423-5p, hsa-miR-4428, hsa-miR-4429, hsa-miR-4430, hsa-miR-4433a-3p, hsa-miR-4433a-5p, hsa-miR-4436b-5p,
hsa-miR-4440, hsa-miR-4441, hsa-miR-4442, hsa-miR-4443, hsa-miR-4444, hsa-miR-4446-3p, hsa-miR-4447, hsa-miR-4450, hsa-miR-4451, hsa-miR-4455, hsa-miR-4456, hsa-miR-4458, hsa-miR-4460, hsa-miR-4462, hsa-miR-4463, hsa-miR-4465, hsa-miR-4466, hsa-miR-4468, hsa-miR-4470, hsa-miR-4472, hsa-miR-4476, hsa-miR-4478, hsa-miR-4481, hsa-miR-4482-3p, hsa-miR-4483,
hsa-miR-4484, hsa-miR-4485-3p, hsa-miR-4486, hsa-miR-4487, hsa-miR-4488, hsa-miR-4489, hsa-miR-4493, hsa-miR-4494, hsa-miR-4495, hsa-miR-4496, hsa-miR-4497, hsa-miR-4499, hsa-miR-449a, hsa-miR-449b-3p, hsa-miR-449b-5p, hsa-miR-449c-3p, hsa-miR-4502, hsa-miR-4505, hsa-miR-4507, hsa-miR-4508, hsa-miR-450a-5p, hsa-miR-450b-5p, hsa-miR-4510, hsa-miR-4511, hsa-miR-4513,
hsa-miR-4514, hsa-miR-4515, hsa-miR-4516, hsa-miR-451a, hsa-miR-451b, hsa-miR-452-5p, hsa-miR-4522, hsa-miR-4526, hsa-miR-4530, hsa-miR-4531, hsa-miR-4534, hsa-miR-4535, hsa-miR-4538, hsa-miR-4539, hsa-miR-454-3p, hsa-miR-454-5p, hsa-miR-455-3p, hsa-miR-455-5p, hsa-miR-4632-5p, hsa-miR-4633-5p, hsa-miR-4634, hsa-miR-4636, hsa-miR-4638-5p, hsa-miR-4639-3p, hsa-miR-4640-3p,
hsa-miR-4640-5p, hsa-miR-4641, hsa-miR-4642, hsa-miR-4644, hsa-miR-4645-3p, hsa-miR-4646-3p, hsa-miR-4646-5p, hsa-miR-4647, hsa-miR-4648, hsa-miR-4649-3p, hsa-miR-4650-5p, hsa-miR-4651, hsa-miR-4652-3p, hsa-miR-4653-3p, hsa-miR-4654, hsa-miR-4655-3p, hsa-miR-4655-5p, hsa-miR-4656, hsa-miR-4659a-3p, hsa-miR-4664-3p, hsa-miR-4665-3p, hsa-miR-4665-5p, hsa-miR-4666b, hsa-miR-4667-3p, hsa-miR-4667-5p,
hsa-miR-4668-3p, hsa-miR-4668-5p, hsa-miR-4669, hsa-miR-4671-3p, hsa-miR-4672, hsa-miR-4673, hsa-miR-4682, hsa-miR-4685-3p, hsa-miR-4685-5p, hsa-miR-4687-3p, hsa-miR-4688, hsa-miR-4689, hsa-miR-4690-5p, hsa-miR-4694-5p, hsa-miR-4695-3p, hsa-miR-4695-5p, hsa-miR-4697-3p, hsa-miR-4697-5p, hsa-miR-4698, hsa-miR-4699-3p, hsa-miR-4700-3p, hsa-miR-4701-3p, hsa-miR-4701-5p, hsa-miR-4707-5p, hsa-miR-4710,
hsa-miR-4711-3p, hsa-miR-4712-5p, hsa-miR-4713-3p, hsa-miR-4714-5p, hsa-miR-4715-5p, hsa-miR-4716-3p, hsa-miR-4716-5p, hsa-miR-4717-3p, hsa-miR-4721, hsa-miR-4723-3p, hsa-miR-4725-3p, hsa-miR-4725-5p, hsa-miR-4726-5p, hsa-miR-4728-3p, hsa-miR-4728-5p, hsa-miR-4730, hsa-miR-4731-3p, hsa-miR-4732-3p, hsa-miR-4732-5p, hsa-miR-4734, hsa-miR-4738-3p, hsa-miR-4739, hsa-miR-4740-3p, hsa-miR-4740-5p, hsa-miR-4741,
hsa-miR-4743-5p, hsa-miR-4745-5p, hsa-miR-4746-3p, hsa-miR-4747-5p, hsa-miR-4748, hsa-miR-4749-3p, hsa-miR-4749-5p, hsa-miR-4750-5p, hsa-miR-4753-3p, hsa-miR-4755-3p, hsa-miR-4756-3p, hsa-miR-4758-3p, hsa-miR-4758-5p, hsa-miR-4762-3p, hsa-miR-4763-3p, hsa-miR-4763-5p, hsa-miR-4767, hsa-miR-4769-3p, hsa-miR-4769-5p, hsa-miR-4773, hsa-miR-4775, hsa-miR-4776-5p, hsa-miR-4778-5p, hsa-miR-4783-3p, hsa-miR-4784,
hsa-miR-4785, hsa-miR-4786-3p, hsa-miR-4787-3p, hsa-miR-4787-5p, hsa-miR-4788, hsa-miR-4793-3p, hsa-miR-4793-5p, hsa-miR-4796-5p, hsa-miR-4800-5p, hsa-miR-483-3p, hsa-miR-483-5p, hsa-miR-484, hsa-miR-485-3p, hsa-miR-486-5p, hsa-miR-488-3p, hsa-miR-490-5p, hsa-miR-491-3p, hsa-miR-492, hsa-miR-493-3p, hsa-miR-493-5p, hsa-miR-494-3p, hsa-miR-495-3p, hsa-miR-497-5p, hsa-miR-498-5p, hsa-miR-499a-5p,
hsa-miR-5001-5p, hsa-miR-5003-3p, hsa-miR-5003-5p, hsa-miR-5006-5p, hsa-miR-5007-5p, hsa-miR-5008-5p, hsa-miR-500a-3p, hsa-miR-500a-5p, hsa-miR-500b-5p, hsa-miR-501-3p, hsa-miR-501-5p, hsa-miR-5010-3p, hsa-miR-5010-5p, hsa-miR-502-3p, hsa-miR-502-5p, hsa-miR-505-3p, hsa-miR-507, hsa-miR-5088-5p, hsa-miR-5090, hsa-miR-5093, hsa-miR-5100, hsa-miR-512-3p, hsa-miR-513a-3p, hsa-miR-513a-5p, hsa-miR-513b-5p,
hsa-miR-513c-5p, hsa-miR-514b-3p, hsa-miR-514b-5p, hsa-miR-515-3p, hsa-miR-516a-5p, hsa-miR-516b-5p, hsa-miR-517c-3p, hsa-miR-5187-3p, hsa-miR-5187-5p, hsa-miR-5189-5p, hsa-miR-518a-3p, hsa-miR-518a-5p, hsa-miR-518b, hsa-miR-518c-5p, hsa-miR-518d-3p, hsa-miR-518e-5p, hsa-miR-5190, hsa-miR-5192, hsa-miR-5194, hsa-miR-5195-3p, hsa-miR-5195-5p, hsa-miR-5196-3p, hsa-miR-5196-5p, hsa-miR-5197-3p, hsa-miR-519d-3p,
hsa-miR-519e-3p, hsa-miR-519e-5p, hsa-miR-520a-3p, hsa-miR-520b-3p, hsa-miR-520c-3p, hsa-miR-520d-3p, hsa-miR-520e-3p, hsa-miR-520f-3p, hsa-miR-520g-3p, hsa-miR-520h, hsa-miR-521, hsa-miR-522-3p, hsa-miR-525-5p, hsa-miR-526b-3p, hsa-miR-526b-5p, hsa-miR-532-5p, hsa-miR-539-3p, hsa-miR-539-5p, hsa-miR-542-5p, hsa-miR-543, hsa-miR-545-3p, hsa-miR-548a-3p, hsa-miR-548a-5p, hsa-miR-548aa, hsa-miR-548ae-3p,
hsa-miR-548ag, hsa-miR-548ai, hsa-miR-548aj-3p, hsa-miR-548aj-5p, hsa-miR-548am-5p, hsa-miR-548ap-3p, hsa-miR-548ap-5p, hsa-miR-548aq-5p, hsa-miR-548au-5p, hsa-miR-548az-5p, hsa-miR-548b-3p, hsa-miR-548c-3p, hsa-miR-548d-3p, hsa-miR-548d-5p, hsa-miR-548f-3p, hsa-miR-548g-3p, hsa-miR-548m, hsa-miR-548n, hsa-miR-548q, hsa-miR-548t-5p, hsa-miR-548x-3p, hsa-miR-548y, hsa-miR-550a-3-5p, hsa-miR-550a-5p, hsa-miR-550b-2-5p,
hsa-miR-551b-3p, hsa-miR-551b-5p, hsa-miR-556-3p, hsa-miR-557, hsa-miR-5571-5p, hsa-miR-5572, hsa-miR-5580-3p, hsa-miR-5581-5p, hsa-miR-5583-5p, hsa-miR-5584-3p, hsa-miR-5585-3p, hsa-miR-5587-5p, hsa-miR-561-5p, hsa-miR-563, hsa-miR-564, hsa-miR-5681b, hsa-miR-5684, hsa-miR-5696, hsa-miR-5698, hsa-miR-5700, hsa-miR-5701, hsa-miR-5703, hsa-miR-5708, hsa-miR-572, hsa-miR-5739,
hsa-miR-574-3p, hsa-miR-574-5p, hsa-miR-575, hsa-miR-576-5p, hsa-miR-5787, hsa-miR-582-5p, hsa-miR-583, hsa-miR-584-5p, hsa-miR-590-5p, hsa-miR-593-3p, hsa-miR-595, hsa-miR-598-3p, hsa-miR-601, hsa-miR-602, hsa-miR-605-5p, hsa-miR-6068, hsa-miR-6069, hsa-miR-6073, hsa-miR-6074, hsa-miR-6075, hsa-miR-6076, hsa-miR-6083, hsa-miR-6084, hsa-miR-6085, hsa-miR-6086,
hsa-miR-6088, hsa-miR-6089, hsa-miR-609, hsa-miR-6090, hsa-miR-610, hsa-miR-612, hsa-miR-6124, hsa-miR-6125, hsa-miR-6126, hsa-miR-6127, hsa-miR-6129, hsa-miR-613, hsa-miR-6130, hsa-miR-6131, hsa-miR-6132, hsa-miR-6133, hsa-miR-614, hsa-miR-615-3p, hsa-miR-6165, hsa-miR-617, hsa-miR-622, hsa-miR-623, hsa-miR-624-5p, hsa-miR-625-3p, hsa-miR-625-5p,
hsa-miR-629-3p, hsa-miR-630, hsa-miR-631, hsa-miR-632, hsa-miR-634, hsa-miR-636, hsa-miR-638, hsa-miR-640, hsa-miR-642a-3p, hsa-miR-642b-3p, hsa-miR-642b-5p, hsa-miR-648, hsa-miR-650, hsa-miR-6500-3p, hsa-miR-6500-5p, hsa-miR-6503-3p, hsa-miR-6503-5p, hsa-miR-6505-3p, hsa-miR-6507-3p, hsa-miR-6507-5p, hsa-miR-6508-5p, hsa-miR-6509-3p, hsa-miR-6509-5p, hsa-miR-6510-5p, hsa-miR-6511a-3p,
hsa-miR-6511a-5p, hsa-miR-6511b-3p, hsa-miR-6511b-5p, hsa-miR-6512-5p, hsa-miR-6513-3p, hsa-miR-6514-3p, hsa-miR-6515-3p, hsa-miR-652-5p, hsa-miR-654-3p, hsa-miR-654-5p, hsa-miR-655-3p, hsa-miR-656-3p, hsa-miR-658, hsa-miR-659-3p, hsa-miR-660-5p, hsa-miR-662, hsa-miR-663a, hsa-miR-663b, hsa-miR-664a-3p, hsa-miR-664a-5p, hsa-miR-664b-3p, hsa-miR-664b-5p, hsa-miR-665, hsa-miR-670-5p, hsa-miR-671-5p,
hsa-miR-6716-3p, hsa-miR-6716-5p, hsa-miR-6717-5p, hsa-miR-6718-5p, hsa-miR-6722-3p, hsa-miR-6724-5p, hsa-miR-675-3p, hsa-miR-7-2-3p, hsa-miR-7-5p, hsa-miR-708-5p, hsa-miR-711, hsa-miR-718, hsa-miR-758-5p, hsa-miR-760, hsa-miR-762, hsa-miR-764, hsa-miR-765, hsa-miR-766-3p, hsa-miR-766-5p, hsa-miR-767-3p, hsa-miR-769-3p, hsa-miR-769-5p, hsa-miR-873-5p, hsa-miR-874-3p, hsa-miR-876-5p,
hsa-miR-877-5p, hsa-miR-885-5p, hsa-miR-887-3p, hsa-miR-892a, hsa-miR-892b, hsa-miR-892c-3p, hsa-miR-9-3p, hsa-miR-924, hsa-miR-92a-3p, hsa-miR-92b-3p, hsa-miR-93-5p, hsa-miR-933, hsa-miR-936, hsa-miR-937-3p, hsa-miR-937-5p, hsa-miR-939-3p, hsa-miR-939-5p, hsa-miR-940, hsa-miR-96-5p, hsa-miR-98-3p, hsa-miR-98-5p, hsa-miR-99a-5p, hsa-miR-99b-3p, hsa-miR-99b-5p
